Darifenacin hydrobromide
Homo sapiens, DSigDB

Evidence: approved drug, PubChem bioassay activity

Targets (3):
- CHRM2 (cholinergic receptor muscarinic 2)
- CHRM3 (cholinergic receptor muscarinic 3)
- TDP1 (tyrosyl-DNA phosphodiesterase 1): Potency 18.8375 uM
